t-cell large granular lymphocyte leukemia
Homo sapiens, Harmonizome dataset DISEASES Text-mining Gene-Disease Association Evidence Scores

A chronic lymphocytic leukemia that exhibits an unexplained, chronic (> 6 months) elevation in large granular lymphocytes (LGLs) in the peripheral blood. (Human Disease Ontology, DOID_0050751)

Set type: disease
Association: gene-disease associations from automated text-mining of biomedical literature
Measurement: association by text-mining

Genes (55):
- B3GAT1 (beta-1,3-glucuronyltransferase 1)
- PKHD1L1 (PKHD1 like 1)
- NCAM1 (neural cell adhesion molecule 1)
- STAT3 (signal transducer and activator of transcription 3)
- PPP2R5C (protein phosphatase 2 regulatory subunit B'gamma)
- RIN3 (Ras and Rab interactor 3)
- SBF1 (SET binding factor 1)
- FOXN3 (forkhead box N3)
- CD5 (CD5 molecule)
- CD52 (CD52 molecule)
- CD4 (CD4 molecule)
- STAT5B (signal transducer and activator of transcription 5B)
- GZMB (granzyme B)
- IFNGR2 (interferon gamma receptor 2)
- FASLG (Fas ligand)
- CD7 (CD7 molecule)
- PIAS3 (protein inhibitor of activated STAT 3)
- LCK (LCK proto-oncogene, Src family tyrosine kinase)
- MCL1 (MCL1 apoptosis regulator, BCL2 family member)
- TIA1 (TIA1 cytotoxic granule associated RNA binding protein)
- PRF1 (perforin 1)
- TARP (TCR gamma alternate reading frame protein)
- SH2B3 (SH2B adaptor protein 3)
- CTF1 (cardiotrophin 1)
- ELL2 (elongation factor for RNA polymerase II 2)
- FGR (FGR proto-oncogene, Src family tyrosine kinase)
- NCR1 (natural cytotoxicity triggering receptor 1)
- SRC (SRC proto-oncogene, non-receptor tyrosine kinase)
- MAP3K5 (mitogen-activated protein kinase kinase kinase 5)
- IFNGR1 (interferon gamma receptor 1)
- CD58 (CD58 molecule)
- ZEB2 (zinc finger E-box binding homeobox 2)
- TAL1 (TAL bHLH transcription factor 1, erythroid differentiation factor)
- PTPRT (protein tyrosine phosphatase receptor type T)
- OSM (oncostatin M)
- HAVCR1 (hepatitis A virus cellular receptor 1)
- JAK2 (Janus kinase 2)
- CXCL2 (C-X-C motif chemokine ligand 2)
- C1QBP (complement C1q binding protein)
- CXCR1 (C-X-C motif chemokine receptor 1)
- SLC5A8 (solute carrier family 5 member 8)
- CCR6 (C-C motif chemokine receptor 6)
- MICA (MHC class I polypeptide-related sequence A)
- GZMK (granzyme K)
- IL2 (interleukin 2)
- KLRD1 (killer cell lectin like receptor D1)
- KLRK1 (killer cell lectin like receptor K1)
- PAX5 (paired box 5)
- TRIM37 (tripartite motif containing 37)
- JAK1 (Janus kinase 1)
- TRAC (T cell receptor alpha constant)
- ERBB4 (erb-b2 receptor tyrosine kinase 4)
- NGF (nerve growth factor)
- CXCR2 (C-X-C motif chemokine receptor 2)
- CD55 (CD55 molecule (Cromer blood group))
